# FOXG1 (forkhead box G1)

Organism: Homo sapiens
Source: DoRothEA, low-confidence levels D and E
Confidence scale: A (highest, curated) to E (lowest, predicted from motifs or co-expression)

Confidence E, negative mode of regulation (1):
CDKN1A

Confidence E, positive mode of regulation (598):
ABCA10, ABCB1, ABHD12B, ACADM, ACSM2A, ACTA2, ACTL6B, ADH1A, ADH7, AHSP, AKAP13, AKT1S1, ALMS1, AMER2, AMPD3, ANO3, ANO4, ANTXR2, ANXA11, AP4M1, AQP4, ARHGAP36, ARHGEF10, ARID2, ARMCX4,
ARPP21, ARRDC2, ARSB, ASPHD1, ASRGL1, ASTN1, ATAD2B, ATL3, ATP1A3, ATP2B2, ATP2B3, ATP6V0A1, ATP8B4, AXL, BANK1, BARHL2, BBS4, BCAN, BCAS1, BCL2L13, BIK, BIVM-ERCC5, BSG, C10orf53, C18orf54,
C1QTNF6, C1QTNF7, C1QTNF9B, C3orf62, C4orf50, C5orf47, C6orf89, CACNA1B, CACNA2D3, CACNG3, CACNG7, CALN1, CALY, CAMK2A, CAMKV, CARD6, CASKIN1, CBLN3, CC2D2A, CCDC149, CCDC178, CCDC33, CCDC88A, CCK, CCKBR,
CCNP, CD163L1, CD36, CDH10, CDK5R2, CDKL2, CDS2, CDX4, CECR2, CELF3, CELF4, CELF5, CEND1, CEP152, CEP85, CERS1, CFAP47, CHCHD7, CHP2, CHRM1, CHRM5, CLASP2, CLCA1, CLDN14, CLEC1A,
CLPTM1, CMSS1, CMTR2, CNDP1, CNIH2, CNRIP1, CNTN2, CNTNAP4, COMT, COX6B2, CPLANE1, CPLX2, CPNE6, CPSF4L, CREG2, CTH, CTNNA2, CTSF, CTSL, CTXN2, CWC27, CXCL1, CXCL17, CXCL2, CXCL3,
CYP2C18, CYP2C19, DAPK1, DAPP1, DBNDD2, DCAF11, DCD, DCN, DDN, DEF8, DEPP1, DHX15, DHX8, DNAH6, DNAH9, DNAI2, DNAI7, DNAJC16, DNMT3B, DOK6, DPEP2, DPP6, DPYSL5, DRG1, DSCAM,
DUSP21, DYNC1LI1, EIF4G3, ELAVL2, ELAVL3, ELAVL4, ELFN2, EML5, EPAS1, EPOP, ERICH3, ERLN, ERVFRD-1, ETNPPL, EXOC6B, EZH1, F11, FABP7, FAHD2A, FAM13A, FAM47A, FAM47C, FAM81B, FBXL16, FBXO43,
FDCSP, FEN1, FEZF2, FHAD1, FLRT1, FOXO1, FRMD3, FRMPD2, FRY, FTO, FUT9, G3BP2, GABRA1, GABRA2, GABRA4, GABRA5, GABRA6, GABRG1, GABRG2, GAD2, GALE, GALNTL5, GALP, GAP43, GBP7,
GCNT2, GDA, GFAP, GFY, GLIPR1L1, GLYATL1, GOLGA4, GPM6A, GPR19, GPR6, GPR65, GPRC5A, GRB7, GRIA2, GRIN1, GRM4, GTPBP10, H2AC1, HCRT, HDGFL1, HELZ, HERC4, HERC5, HIBADH, HMGCR,
HPCA, HPX, HTR2C, IFNA17, IFNAR2, IL18R1, IL2RG, INA, IRAG1, ITPR2, IZUMO3, JPH3, JPH4, KANSL3, KCNAB2, KCNC1, KCNC2, KCNF1, KCNJ10, KCNJ4, KCNJ9, KCNQ2, KIAA1586, KIF15, KIF1A,
KIF2A, KIF5A, KIFBP, KLHDC2, KLRC3, KRTAP29-1, KRTAP3-1, KRTAP5-7, KRTAP9-2, LAG3, LAMA1, LCP1, LDAH, LDLRAD2, LEMD3, LGSN, LHX2, LRRC10, LRTM2, LY6H, LYAR, MAB21L1, MAFF, MAGEB1, MAK,
MAPK8IP2, MAST4, MC3R, MCHR1, ME3, MED8, METTL3, MICAL3, MICU2, MIR9-1HG, MITF, MLH3, MMD2, MMP10, MMP2, MMRN1, MMS22L, MOBP, MOG, MPPED1, MRLN, MRPL20, MS4A5, MSRA, MT3,
MTCL1, MTIF2, MTMR10, MYH14, MYO18A, MYRIP, MYT1L, NADK, NADK2, NAIP, NAT1, NCAN, NCMAP, NDP, NDUFAF8, NEDD4, NEFL, NETO1, NEUROD1, NFATC3, NGB, NIPAL2, NKAIN4, NKX2-1, NKX6-2,
NLGN4X, NLGN4Y, NOL6, NPY, NR2E1, NRG4, NRSN1, NTSR2, NUBP2, NUDT2, NXPH1, OCLN, OFD1, OLFM3, OLIG2, OPALIN, OR10A7, OR3A1, OR4E2, OR5M9, OR6A2, OR8J3, OR8K1, OR8K5, OSBP,
OSBPL9, OSGIN1, OSR2, OTUD1, OTUD5, PACSIN1, PAIP2B, PAK6, PBRM1, PCBD1, PCGF5, PCLAF, PCM1, PCOTH, PCP4, PDCD6IP, PDK4, PDPR, PDYN, PDZD2, PEDS1, PEDS1-UBE2V1, PER1, PEX12, PHC2,
PHF12, PHYHIP, PHYHIPL, PI4K2A, PIK3IP1, PINX1, PIWIL2, PLEKHA5, PLEKHA7, PLP1, PLXNC1, PMP2, POLR1H, POU3F4, PPP1R1A, PPP2R5E, PRAME, PRDX4, PRKACB, PRKCG, PRMT8, PRPF18, PRPSAP2, PRR18, PSD,
PSMD6, PSMF1, PTCH1, PTP4A2, PTPRN, R3HDM2, RAB37, RAD51AP2, RALYL, RANBP1, RAPGEF5, RAVER2, RBL2, RBPMS, RCAN3, RFX4, RGS7, RGS8, RIMBP2, RIMKLB, RIMS1, RIMS2, RIT2, RLN1, RLN2,
RNF111, RNF19A, RNF220, RPH3A, RPL4, RPP30, RPS15A, RTL3, RUNDC3B, RXFP1, RYR2, SCAF11, SCG3, SCG5, SCMH1, SCN2A, SCRT1, SEC23A, SEL1L3, SELENOP, SELENOV, SEMA3D, SEMA4B, SEPTIN3, SFMBT1,
SFXN3, SH3BGR, SH3GL2, SH3KBP1, SHISA7, SLC12A1, SLC12A5, SLC12A6, SLC1A2, SLC20A2, SLC22A14, SLC24A2, SLC25A19, SLC25A45, SLC2A10, SLC32A1, SLC35H1, SLC4A10, SLC6A15, SLC6A2, SLC71A1, SLC7A2, SLCO1A2, SLITRK1, SMIM43,
SMPX, SMR3B, SNAP25, SNAP91, SNCB, SOS2, SOSTDC1, SOWAHA, SOX6, SOX7, SP2, SPAG9, SPART, SPATS1, SPHKAP, SPOCK3, SPTLC1, SRPX2, SST, SSX2IP, ST8SIA3, STARD13, STK11, STMN2, STON2,
STXBP5L, SULF1, SULT4A1, SUN1, SYCP2L, SYNDIG1, SYNDIG1L, SYNE2, SYNGR3, SYNPR, SYT1, SYT13, SYT16, SYT5, TAF11, TAGLN3, TBC1D14, TBC1D5, TBR1, TBX4, TCEAL6, TDRD3, TEX9, TFG, TGFB3,
THOC1, TKFC, TKTL2, TMC5, TMED4, TMEM100, TMEM130, TMEM14B, TMEM179, TMEM235, TMEM267, TMEM35B, TMEM59L, TMIGD1, TMPRSS11E, TNFRSF9, TNR, TNRC6B, TNXB, TRIM23, TRIM44, TRIO, TSGA10, TST, TTYH1,
TUNAR, TUSC3, TXNDC12, TYRP1, UMODL1, UNC5C, USP54, VARS2, VGF, VIM, VPS13D, VSTM2A, VSTM2B, WDR20, WDR24, WDR46, WFDC13, WT1, XAGE2, XKR7, XPO7, XRRA1, YIPF4, YIPF6, YPEL3,
ZBBX, ZBED5, ZBTB17, ZDHHC22, ZFHX4, ZFYVE16, ZHX3, ZIC1, ZIC2, ZIC3, ZNF165, ZNF182, ZNF302, ZNF311, ZNF419, ZNF45, ZNF516, ZNF611, ZNF638, ZNF709, ZNF737, ZNRF1, ZSWIM4
